# protein prenylation

Organism: Rattus norvegicus
Source: Gene Ontology annotations
Aspect: biological process
Evidence codes: ISS sequence or structural similarity

The covalent attachment of a prenyl group to a protein; geranyl, farnesyl, or geranylgeranyl groups may be added.

Genes annotated directly (1):
- Plpp6 (phospholipid phosphatase 6): involved in, ISS

Further genes annotated to more specific terms (6):
Pggt1b, Fnta, Chm, Rabggtb, Rabggta, Fntb

Identifier: GO:0018342
Synonyms: protein amino acid prenylation
Parent terms: is a protein modification process; is a prenylation
Child terms with annotated genes: protein farnesylation (2); protein geranylgeranylation (5)
